Set: Syntaxin, N-terminal domain
Species: Homo sapiens
Database: Harmonizome dataset InterPro Predicted Protein Domain Annotations
Link: https://www.ebi.ac.uk/interpro/entry/IPR006011
Set type: protein domain
Association: protein-protein domain associations by sequence similarity to domain signatures
Measurement: association by computational motif search

Genes (11):
STX11 STX12 STX16 STX19 STX1A STX1B STX2 STX3 STX4 STX5 STX7
